dense body
Macaca mulatta, Gene Ontology annotations

An electron dense body which may contain granules.

Identifier: GO:0097433
Parent terms: is a cellular anatomical structure; part of cytoplasm
Aspect: cellular component
Evidence codes: IEA electronic annotation; ISS sequence or structural similarity

Genes annotated directly (6):
- ACTG1 (actin gamma 1): located in, ISS
- ACTN1 (actinin alpha 1): located in, ISS
- LOC705671 (actin, cytoplasmic 1): located in, ISS
- PIWIL1 (piwi like RNA-mediated gene silencing 1): located in, IEA
- PIWIL2 (piwi like RNA-mediated gene silencing 2): located in, IEA
- SND1 (staphylococcal nuclease and tudor domain containing 1): located in, IEA
